Organism: Caenorhabditis elegans
Source: Alliance of Genome Resources disease annotations
Evidence codes: IEA electronic annotation

Associated genes (1):
- rnt-1 (Runt-related transcription factor rnt-1): marker via orthology, IEA based on Runx2 (Rno)

Further genes annotated to more specific terms (9):
acn-1 anoh-1 haf-7 haf-8 mthf-1 pbs-1 pik-1 rbr-2 W01C8.5

Disease: ankylosis
An arthropathy where there is a stiffness of a joint, the result of injury or disease. The rigidity may be complete or partial and may be due to inflammation of the tendinous or muscular structures outside the joint or of the tissues of the joint itself.
Identifier: DOID:227
Synonyms: ankyloses
Parent terms: is a arthropathy
Child terms with annotated genes: ankylosing spondylitis (9)
